Transcription factor: PRDM15 (PR/SET domain 15)
Species: Homo sapiens
Database: ChEA3 tissue library, other lower GI
Content: genes co-expressed with the factor in samples of this tissue

Co-expressed genes (300):
PRORY, RP5-1000K24.2, RPS14P4, RP11-295B17.6, ZNF766, AC006335.11, SEH1L, RP3-521E19.3, UBL5P2, RP11-1396O13.22, MRRFP1, AC127383.1, EIF4E2P2, RP11-1007J8.1, RP11-283C24.2, PRR30, DUXAP3, ASS1P4, KRT18P55, RP11-17M15.4, OR10J2P, OR8G2P, RP13-347D8.1, RP11-567B20.2, RP11-541E12.1,
VN1R53P, OR5C1, RPL7P10, TMPRSS12, DYNLT3P2, IMP3P1, OR5AP2, OR2AH1P, RP11-483E23.2, NPM1P45, KRTAP10-1, CYMP, OSBPL9P1, HSPE1P14, RP11-1134I14.6, CH17-39B16.2, OR7E53P, AC011742.3, RP11-144C15.2, PSMC1P11, RPS3P7, SLC9A4, VDAC2P1, RP11-323A7.1, RPL36AP21,
AC231657.1, OR7E86P, HELT, LL0XNC01-116E7.5, FGFR3P6, SAGE1, RP4-796I17.5, VCX, ZNF847P, RP11-108B14.4, NDUFA5P2, HSD3BP4, RP11-47F1.1, AC006195.2, IL13, PROSER3, RNF170, RP1-296G17.3, PRSS55, AC017083.2, AC118758.1, RP11-358D17.1, SLC6A3, AC006987.6, HSFX1,
RP11-468O2.1, OR1J2, ACP7, RPL7AP3, AC003006.7, C4orf36, IMPDH1P6, OR1X5P, SPATA21, THAP12P3, HMGB3P7, MIMS1, KB-1517D11.2, ZNF506, CTAGE12P, RPP14, OR10G7, PRAMEF20, SPACDR, ADGRD2, ENSAP2, SPC25, TOGARAM2, CBX1P1, AC017081.1,
AC017081.3, CD8B2, OR10H1, SLC17A7, ANAPC16, PHF7, RP11-213G2.5, RND1, MTFMT, PDCD7, AC007386.3, KLF2P4, SPDYE9, SNRPEP6, HMGN1P8, CYP2T3P, FSD1, SLC16A7, RBBP6, ARMC10, WDFY2, ORC4, RP11-691N7.6, TROAP, AC013439.4,
RP11-700F16.2, SLC4A1, TRIM6, HMGN2P8, CIART, MRPL50P2, RP11-602M11.4, MTND4P13, RP11-81A1.3, SGO1, RP11-736N17.11, ZCCHC8, DDX50P1, TRO, GS1-44D20.1, POLA2, CKAP2L, DDB2, C2CD3, OR8G3, RP1-69E11.3, DDX4, CASP2, CALB2, RP11-79E3.1,
HMGB3P4, RP5-1053E7.3, FRG2KP, RABL2A, RP11-146E13.5, KLHL33, PCNAP3, RP1-69B13.2, RP11-302F12.4, RP11-158D2.1, RPL21P122, RNF222, RP11-65B23.3, OR14A2, CTD-2587H24.1, RP11-357G3.2, MMD2, RP11-163E9.1, HHIPL1, PKMP4, UNC79, RP11-334E6.2, CTC-490E21.12, SCN1A, LRCH3,
HJURP, OR1N1, BX842568.2, CLSPN, MCCD1, CLCC1, GNL2P1, MGAT4C, SPDYE21, RP13-1056D16.2, FAM76A, RP11-234A1.1, RP11-434I12.5, RP11-435I10.3, PROZ, PDE12, FEM1A, ELAVL2, RP9P, SLC9B1, KMT5C, TPMTP2, LINC03042, ART1, MGAT4D,
LDHAP2, AK7, ZNF426, SETP11, RAET1E, TTLL7, CLLU1-AS1, AC006026.1, RP11-359M6.2, MTND2P40, TRMT2B, BRD7, GAPDHP21, RP1-209B5.2, NCAPH, EIF4BP9, AC008810.1, AL135745.1, EBPL, RP11-648O15.1, LYLDT1, ANKDD1A, TERF1P3, RP11-111F5.6, RP3-522P13.1,
AURKB, AK4P6, RNF115, LRRFIP1P1, ZNF793, ZKSCAN5, ZNHIT6, AK6P1, AC004813.1, RP11-29H23.5, ZNF236, OPHN1, ZNF157, ASB18, FRG2C, PCP2, AP4S1, EIF2S2P2, AZGP1P2, ZNF70, CHEK1, CCDC27, ZNF397, INHBE, PCLAF,
PLEKHH3, ZNF785, RP11-129B9.2, KCNMB1, RIMKLA, NUDT19P5, PIF1, FANCA, ZBP1, RP11-58E21.1, NBPF17P, CPAMD8, DDX11L1, KRT18P5, C17orf67, SPATA31A7, FGF9, AC009060.2, RP4-665N4.4, KAT6B, TACC1P1, DNAJC1, NASP, TRIM59, GOLGA8T,
PIGHP1, RPL6P12, HYDIN, OR7E104P, RGS12, ZNF714, CTD-2262B20.1, TOB2P1, RPLP0P2, NFS1, SIRT5, TMC1, TMEM67, AC024937.6, CEP170P1, HNRNPA1P14, CCDC122, DBF4B, R3HDM2P2, CBX3P5, TNRC18P1, CEP126, PRR11, GGTA2P, ETF1P3
